# P11.paa

Organism: Caenorhabditis elegans
Source: Alliance of Genome Resources curated wild-type expression

post-embryonic cell of pedigree P11.paa, only present in male animals.

Genes expressed here (2):
- lin-17 (Frizzled-4): (L3 larva Ce, in situ reporter) PMID:19154732; (Nematoda Life Stage, in situ reporter) PMID:8804313
- mab-5 (Homeobox protein mab-5): (Nematoda Life Stage, immunohistochemistry) PMID:8103754

Identifier: WBbt:0007820
Parent terms: is a male-specific anatomical entity; is a post-embryonic cell
